GO term: tau-protein kinase activity
Species: Dictyostelium discoideum
Database: Gene Ontology annotations
Description: Catalysis of the reaction: ATP + tau-protein = ADP + O-phospho-tau-protein on serine and threonine residues.
Identifier: GO:0050321
Synonyms: [Tau protein] kinase activity
Parent terms: is a protein serine/threonine kinase activity
Aspect: molecular function
Evidence codes: IEA electronic annotation

Genes annotated directly (2):
- glkA (GSK family protein kinase): enables, IEA
- gskA (GSK family protein kinase): enables, IEA
